SKLMS1
Homo sapiens, Harmonizome dataset CCLE Cell Line Gene Expression Profiles

Set type: cell line
Association: gene-cell line associations by differential expression of gene across cell lines
Measurement: gene expression by microarray

High expression (146):
PTGFR, OOSP2, CDH9, RXFP2, XIRP2, LINC00619, GALNT15, PLIN1, SPATA7, SERPINB7, FAM9A, LOC100505685, LOC100505609, BDNF-AS, KRT38, PIH1D2, PDZD11, PLIN3, LOC286437, GPR4, LOC100506289, CAVIN3, LOC100499489, NAALADL1, TNFSF12,
CA3, KCNU1, SFMBT2, SPANXA2-OT1, LOC100506476, CCDC89, TRPA1, LY6G5C, NR3C2, ANPEP, SMIM29, PCLO, PDK2, SPATA20, SMIM10, SMTN, ASB5, HOXA11-AS, NMNAT1, FAM120B, SERPINB2, FAAP20, APCDD1L, TTC29, ARMCX1,
EFL1, COPG2, TSLP, LOC100286925, TCEAL1, RASIP1, CAMK1G, IFT46, IFT43, FAM161B, SPOP, WASHC3, PLCZ1, LPAR1, BLID, BBS9, MTCH1, LOC100506860, PRKACA, CSMD2, PARP3, HTR1F, TPP1, THAP10, SPA17,
BBS12, C17orf67, MOCS1, UBE2Z, SPTLC3, ANTXR2, COPS4, MACIR, DNAH11, GATB, PIGV, GDF5, LXN, PHLDA1, ALG13, TMEM158, CCDC70, LRRC59, ZNF596, ANKRD30B, PEX10, CALCOCO2, TLL1, RARS2, MAGI2-AS3,
YPEL4, TRIP11, ZPLD1, INPP5K, ZNF449, PINK1, ARHGAP22, HOXA11, VAMP3, USP4, SNX21, LOC100507065, TIE1, VEPH1, BBS10, LDOC1, LRRC17, LTBP1, CAMTA2, MAGEC1, GLYATL2, LRRN4CL, SNX9, TRHDE, FIG4,
GLT8D2, NEXN-AS1, NTNG1, RBBP9, TRPC3, TCEAL4, TRPT1, ILK, SSTR1, ZDHHC15, REXO2, KCTD21, RPS6KA6, DCTN2, KBTBD3, HEMK1, PHC2, ALDH6A1, NRG1, BCL10, CEP250

Low expression (349):
BPIFA3, KSR1, VPREB1, PIK3R5, CTSE, IGLV3-1, SPNS2, NXPE4, SCAMP5, PLPP7, SDE2, CREG1, ANO9, CRMA, SPATA46, IFNB1, AKR1C4, MYRFL, NTSR2, SPATA31F2P, SSTR5, UCP1, BTN1A1, ARX, PANX3,
LPL, S1PR3, NCR1, CPNE6, CDC42SE1, FAT3, SDS, SPMIP9, OR51B4, IQCF3, CALML6, LCN8, FMO6P, MYO15A, SCN10A, NF1, MMP11, GFI1, PLCB2, ESRRB, FDCSP, MEIOB, SRRM4, RLBP1, FHIP1A,
RHOH, HOXC11, LINC00494, BMP8B, NKIRAS2, LHX6, XPNPEP2, POGK, PNMT, HTR5A, ECEL1, HCCAT5, SLC4A1, TAC3, LOC100507403, DNAJC7, TMCO5A, LYG2, RASGEF1B, RHCG, SCRG1, LY9, HECW1, CHRM5, S100B,
SLC10A1, ATXN7L3, SHISA9, ELK4, SPACA1, RNF103, PRCC, PDZD4, FCGR3B, ATP4B, TREML2, ANO4, LINC01565, GLOD5, ZNF474, LOC100506431, LINC00528, CDKN2B-AS1, FGF6, POU2F1, AWAT1, MMP15, RANBP3L, FOXK2, MAGEA8,
FLJ30679, SCGB3A2, TOGARAM2, VN1R1, TOMM20, HCRTR1, SMO, B3GALNT2, ADM5, FAM53B, TOR1AIP2, TEX13B, BEND3, TMEM95, ZBTB7C, MCEMP1, SLC4A3, AFAP1-AS1, NRK, NUFIP2, HYAL1, ALX3, LINC00427, SIK1, STK38L,
PLA1A, RASD2, SEMA6A, GPR88, KCNA1, MCF2L, CD1B, BARHL1, CNDP1, SLAMF9, PLP1, MTMR7, SKIL, CYP1B1-AS1, SALL4, AQP6, A2M, PLCH1, GPRC5D, GP1BA, IGHV3-9, NALF2, CELA1, SPATA8, OR5I1,
CNP, SLC5A7, PRRC2C, DKK4, VPS72, LOC100506725, ZNF592, POM121L2, LRRTM4, CA1, CHRNB4, IGLV9-49, LORICRIN, CST9, NTF3, TAAR8, HAAO, ALKBH5, ZNF488, TRPM8, KIF2B, CHRNA3, PPP1R16B, FLVCR1, TMEM174,
CD84, KRT31, RNASE11, OPRK1, BIN2, TFRC, PLK5, GHSR, ACBD6, PRODH, FCER1G, FLJ20712, B3GNT2, TMC8, FGF17, FLJ35816, OR2K2, RD3, CASC3, ARHGEF16, OLFM2, BTG2, FLT3, CXXC1P1, TTBK1,
LOC100505664, GDF9, DUS1L, RXRG, CHADL, RBM15, LYPD4, AUTS2, URB2, VIT, FANCF, RAB6B, ITGAD, OR2H1, CCDC177, RNASE3, LOC100131347, KRTAP4-2, FSAF1, RNF157, ACLY, LRRN2, KCNA6, KCNJ3, LINC00615,
XPR1, MMP25, RAB9BP1, GRID1, YBX2, PIGR, RUNDC1, HHLA1, NANOS3, CCSAP, ANKRD26P3, RSPH6A, SLC34A2, F7, LINC00314, ADCY4, RCC2, ZBTB46, XKR4, INSRR, DNAJB11, TAS2R13, RGS7BP, CRTAM, GYPA,
MMP20, EEPD1, NKD1, PPP1R15B, ART1, CLTRN, PLXNB3, PKHD1L1, TSPAN18, MAOB, MGC2889, PTCHD4, ART5, PEX5L-AS2, CES5A, NIPAL4, ANGPTL8, SPMIP2, DNAJC5G, PHGR1, LOC283887, LOC339874, C11orf16, EXOC8, PARD6G,
FOXS1, MYLK3, PIM3, PTGIS, CASQ1, FAM221B, GNG13, UBASH3A, ISG20L2, DSCAM-AS1, TUFT1, TAF5L, HAP1, PLAC4, EMCN, ADCY10, CDC14C, HEMGN, LOC440028, HTR1B, PPP4R3B, LIN9, HNRNPU, KRTAP17-1, ATP6V1C2,
ANK1, DRC5, WNT4, RBMY2FP, MYH4, CLCNKB, DCAF12, FBLL1, CCT3, SPRTN, SERPINA5, PWRN1, VPS25, SLC19A2, TAT, RHBDL3, UCK2, ADAR, RIIAD1, BPIFA4P, RBBP5, RNF38, SMG7, PRDM12, MRPS14,
NRXN2, GABRG3, CD300LD-AS1, CFAP47, OR1C1, C5AR2, RAB25, SLCO2A1, WNT3, LILRB5, FAM168B, PCSK6, CCL25, MYBL2, CYTH1, BTBD16, EXOC3L1, RBM8A, AGXT2, TAS2R7, CCL1, DESI2, NRCAM, USP12
